Organism: Caenorhabditis elegans
Source: WormEnrichr library GO Molecular Function 2018
Set type: genes annotated to a Gene Ontology molecular function

Genes (73):
- acc-4 (Acetylcholine-gated ion channel acc-4;Ligand-Gated ion Channel)
- best-17 (Bestrophin homolog 17)
- sulp-2 (STAS domain-containing protein)
- lgc-53 (Neur_chan_memb domain-containing protein)
- best-24 (Bestrophin homolog 24)
- best-21 (Bestrophin homolog)
- lgc-51 (Ligand-Gated ion Channel)
- exl-1 (Chloride intracellular channel exl-1)
- lgc-45 (Ligand-Gated ion Channel)
- best-20 (Bestrophin homolog)
- lgc-48 (Ligand-gated ion channel 50)
- best-10 (Bestrophin homolog)
- sulp-7 (SLC26A/SulP transporter domain-containing protein;STAS domain-containing protein)
- lgc-37 (Ligand-Gated ion Channel)
- lgc-46 (putative ligand-gated ion channel 46)
- avr-15 (Ig-like domain-containing protein;Neurotransmitter-gated ion-channel transmembrane domain-containing protein)
- best-12 (Bestrophin homolog 12)
- lgc-58 (Ligand-Gated ion Channel)
- lgc-43 (Neurotransmitter-gated ion-channel ligand-binding domain-containing protein)
- dat-1 (Sodium-dependent dopamine transporter)
- sulp-6 (STAS domain-containing protein)
- lgc-52 (Ligand-gated ion channel 50)
- best-18 (Bestrophin homolog;Bestrophin homolog 18)
- glc-3 (Ig-like domain-containing protein)
- avr-14 (Ig-like domain-containing protein;Neurotransmitter-gated ion-channel ligand-binding domain-containing protein)
- acc-2 (Acetylcholine-gated chloride channel subunit acc-2)
- sulp-8 (STAS domain-containing protein)
- lgc-55 (Ligand-Gated ion Channel)
- best-5 (Bestrophin homolog 5)
- best-7 (Bestrophin homolog)
- exc-4 (Chloride intracellular channel exc-4)
- lgc-50 (Ligand-gated ion channel 50)
- best-13 (Bestrophin homolog 13)
- best-15 (Bestrophin homolog 15)
- C09B9.85 (Bestrophin homolog)
- mod-1 (Serotonin-gated chloride channel mod-1)
- best-14 (Bestrophin homolog 14)
- acc-1 (Acetylcholine-gated chloride channel subunit acc-1;Ligand-gated ion channel 50)
- best-6 (Bestrophin-6)
- best-9 (Bestrophin homolog 9)
- lgc-40 (Ligand-Gated ion Channel)
- glc-4 (Glutamate-gated ChLoride channel)
- lgc-39 (Ligand-Gated ion Channel)
- lgc-47 (Ligand-gated ion channel 50)
- lgc-41 (Ligand-Gated ion Channel)
- best-25 (Bestrophin homolog 25)
- lgc-56 (Ligand-Gated ion Channel;Ligand-gated ion channel 50)
- lgc-42 (Ligand-Gated ion Channel)
- sulp-1 (STAS domain-containing protein)
- lgc-32 (Neurotransmitter-gated ion-channel ligand-binding domain-containing protein)
- best-3 (Bestrophin homolog)
- abts-1 (Anion exchange protein)
- best-26 (Bestrophin homolog 26)
- best-19 (Bestrophin homolog)
- best-2 (Bestrophin homolog 2)
- glc-1 (Glutamate-gated chloride channel alpha)
- lgc-57 (Glycine receptor subunit beta-type 4)
- sulp-5 (STAS domain-containing protein)
- glc-2 (Glutamate-gated chloride channel subunit beta)
- best-8 (Bestrophin homolog)
- best-23 (Bestrophin homolog)
- best-4 (Bestrophin homolog)
- lgc-49 (Ligand-Gated ion Channel)
- best-22 (Bestrophin homolog;Bestrophin homolog 22)
- best-16 (Bestrophin homolog)
- best-1 (Bestrophin homolog 1)
- lgc-44 (Neur_chan_LBD domain-containing protein)
- acc-3 (Acetylcholine-gated chloride channel subunit acc-3)
- sulp-3 (Sulfate permease family protein 3)
- sulp-4 (STAS domain-containing protein)
- lgc-54 (Ligand-Gated ion Channel)
- best-11 (Bestrophin homolog)
- ooc-3 (Chloride channel CLIC-like protein 1)

Gene list: chloride transmembrane transporter activity (GO:0015108)
